Phenotype: increased pulmonary respiratory rate
Species: Mus musculus
Database: Mouse Genome Informatics, Mammalian Phenotype annotations of single-gene genotypes
Description: greater than the normal number of breaths per minute
Identifier: MP:0005573
Synonyms: increased BF; increased breathing frequency; increased pulmonary ventilation rate; increased respiration rate; increased respiratory rate; increased ventilation rate
Parent terms: is a abnormal pulmonary respiratory rate
Child terms with annotated genes: tachypnea (13)

Genes whose perturbation gives this phenotype (31):
- Ace2 (angiotensin converting enzyme 2): Ace2<tm1Lex>/Ace2<tm1Lex> PMID:27019629
- Agl (amylo-1,6-glucosidase, 4-alpha-glucanotransferase): Agl<tm1Geno>/Agl<tm1Geno> PMID:25092169
- Aldoc (aldolase C, fructose-bisphosphate): Aldoc<tm1.1(KOMP)Vlcg>/Aldoc<tm1.1(KOMP)Vlcg>
- Arid4a (AT-rich interaction domain 4A): Arid4a<tm1Alb>/Arid4a<tm1Alb> PMID:18728284
- Bach2 (BTB and CNC homology, basic leucine zipper transcription factor 2): Bach2<tm1b(EUCOMM)Wtsi>/Bach2<tm1b(EUCOMM)Wtsi>
- Csnk1g2 (casein kinase 1, gamma 2): Csnk1g2<tm1b(EUCOMM)Wtsi>/Csnk1g2<tm1b(EUCOMM)Wtsi>
- Cyth4 (cytohesin 4): Cyth4<em1(IMPC)Ccpcz>/Cyth4<em1(IMPC)Ccpcz>
- Decr2 (2-4-dienoyl-Coenzyme A reductase 2, peroxisomal): Decr2<tm1b(EUCOMM)Wtsi>/Decr2<tm1b(EUCOMM)Wtsi>
- Drd2 (dopamine receptor D2): Drd2<tm1Low>/Drd2<tm1Low> PMID:10956362
- Eef2kmt (eukaryotic elongation factor 2 lysine methyltransferase): Eef2kmt<tm1b(EUCOMM)Wtsi>/Eef2kmt<tm1b(EUCOMM)Wtsi>
- Egr2 (early growth response 2): Egr2<tm4Pch>/Egr2<tm4Pch> PMID:18524893
- Epas1 (endothelial PAS domain protein 1): Epas1<tm1.1Fsl>/Epas1<tm1.1Fsl> PMID:23640890
- Epc2 (enhancer of polycomb homolog 2): Epc2<tm1b(EUCOMM)Wtsi>/Epc2<+>
- Foxp2 (forkhead box P2): Foxp2<tm2.2Woen>/Foxp2<+> PMID:19490899
- Hcrt (hypocretin): Hcrt<tm1Ywa>/Hcrt<tm1Ywa> PMID:12750151
- Hif1an (hypoxia-inducible factor 1, alpha subunit inhibitor): Hif1an<tm1.2Rsjo>/Hif1an<tm1.2Rsjo> PMID:20399150
- Mecp2 (methyl CpG binding protein 2): Mecp2<tm1.1Bird>/Y PMID:23892605; Mecp2<tm1.1Irsf>/Y PMID:25634563; Mecp2<tm1.1Irsf>/Mecp2<+> PMID:25634563; 1 more
- Mpig6b (megakaryocyte and platelet inhibitory receptor G6b): Mpig6b<tm1.1(KOMP)Vlcg>/Mpig6b<tm1.1(KOMP)Vlcg>
- Nos1 (nitric oxide synthase 1, neuronal): Nos1<tm1Plh>/Nos1<tm1Plh> PMID:9679181
- Nucks1 (nuclear casein kinase and cyclin-dependent kinase substrate 1): Nucks1<tm1.2Vter>/Nucks1<tm1.2Vter> PMID:24931609
- Parp12 (poly (ADP-ribose) polymerase family, member 12): Parp12<tm1.1(KOMP)Vlcg>/Parp12<tm1.1(KOMP)Vlcg>
- Pfn4 (profilin family, member 4): Pfn4<tm1b(KOMP)Wtsi>/Pfn4<tm1b(KOMP)Wtsi>
- Phox2a (paired-like homeobox 2a): Phox2a<tm1Jbr>/Phox2a<+> PMID:17218061
- Phpt1 (phosphohistidine phosphatase 1): Phpt1<tm1.1(KOMP)Vlcg>/Phpt1<tm1.1(KOMP)Vlcg>
- Pip4p1 (phosphatidylinositol-4,5-bisphosphate 4-phosphatase 1): Pip4p1<em1(IMPC)Ccpcz>/Pip4p1<em1(IMPC)Ccpcz>
- Pitx3 (paired-like homeodomain transcription factor 3): Pitx3<eyl>/Pitx3<eyl> PMID:20033184
- Rxfp2 (relaxin/insulin-like family peptide receptor 2): Rxfp2<tm1b(EUCOMM)Wtsi>/Rxfp2<tm1b(EUCOMM)Wtsi>
- Ryr1 (ryanodine receptor 1, skeletal muscle): Ryr1<tm2.1Alle>/Ryr1<+> PMID:17122579
- Syt17 (synaptotagmin XVII): Syt17<tm1b(KOMP)Wtsi>/Syt17<tm1b(KOMP)Wtsi>
- Taar6 (trace amine-associated receptor 6): Taar6<tm1.1(KOMP)Vlcg>/Taar6<tm1.1(KOMP)Vlcg>
- Thpo (thrombopoietin): Thpo<tm1.1(KOMP)Vlcg>/Thpo<tm1.1(KOMP)Vlcg>

Further genes annotated to more specific terms (12):
Mcrip1, Foxd1, Lmna, Adgrf5, Ilf3, Flnb, Braf, Lama2, Tpp1, Dnm1l, Chd2, Tlx3
